linoleic acid binding
Homo sapiens, Gene Ontology annotations

Binding to linoleic acid, the 18-carbon unsaturated fatty acid (9Z,12Z)-octadeca-9,12-dienoic acid.

Identifier: GO:0070539
Parent terms: is a long-chain fatty acid binding
Aspect: molecular function
Evidence codes: IDA direct assay

Genes annotated directly (1):
- PPARD (peroxisome proliferator activated receptor delta): enables, IDA PMID:10198642
